Organism: Caenorhabditis elegans
Source: WormEnrichr library GO Biological Process GeneRIF
Set type: genes linked to the term through PubMed papers that mention both

Genes (32):
smc-5 atg-9 vps-50 vps-34 tbc-2 alg-1 rab-5 lin-40 smc-6 gop-1 myrf-2 unc-108 sec-22 sams-1 blmp-1 daf-12 him-6 rab-10 alg-2 nhr-8 dre-1 lin-41 cacn-1 daf-7 cccp-1
oma-2 wve-1 myrf-1 sid-5 cdc-25.2 pash-1 oma-1

Gene list: protein maturation (GO:0051604)
